Organism: Homo sapiens
Source: Harmonizome dataset GO Cellular Component Annotations 2015
Set type: cellular component

Genes (54):
ABLIM1, ABLIM3, ACTA1, ACTN1, ACTN4, CNN2, CORO1B, DAAM1, ENAH, FBLIM1, FERMT2, FHL3, FHOD1, FLNB, FSCN1, ILK, LCP1, LIMA1, MICALL2, MLPH, MST1R, MYH10, MYH11, MYH14, MYH6,
MYH7, MYH9, MYL12A, MYL12B, MYL9, MYLK, MYO1C, NEBL, NOX4, PDLIM2, PDLIM7, PGM5, PSTPIP1, PTK2, PXN, SEPTIN11, SEPTIN12, SEPTIN7, SEPTIN9, SH2B2, SHROOM4, SORBS1, SYNPO, TEK, TPM1,
TPM3, TPM4, VANGL2, ZYX

Gene list: stress fiber
A contractile actin filament bundle that consists of short actin filaments with alternating polarity, cross-linked by alpha-actinin and possibly other actin bundling proteins, and with myosin present in a periodic distribution along the fiber. (Gene Ontology, GO_0001725)
Link: http://amigo.geneontology.org/amigo/term/GO:0001725
